Set: Sleep Apnea, Central
Species: Homo sapiens
Database: Enrichr library DisGeNET
Set type: genes associated with a disease
Resource: https://www.disgenet.org

Genes (45):
ABCB1, AHI1, ALAS2, APOE, ASCL1, BDNF, CEP290, CHAT, CSH1, CSH2, CXCL8, CYBB, EPO, ERCC6, FCGR3B, FGFR3, FOXP3, HLA-DRB1, HMOX1, IDO1, IFNG, IL10, IL17A, IL18, IL2,
INPP5E, NES, PGBD3, PHOX2B, PSAP, RBM45, REM1, RET, RPGRIP1L, SERPINE1, SLC12A9, SLC30A10, SLC30A8, SLC5A3, SMN1, SMN2, TBC1D9, TECPR2, TMEM216, TRPV1
